short femur
Rattus norvegicus, Rat Genome Database, Mammalian Phenotype annotations

reduced length of the long bone of the thigh

Identifier: MP:0003109
Synonyms: decreased femur length
Parent terms: is a decreased length of long bones; is a decreased femur size

Genes whose perturbation gives this phenotype (2):
- Cftr (CF transmembrane conductance regulator): PMID:29190650
- Nppc (natriuretic peptide C): PMID:29566041
